Organism: Homo sapiens
Source: miEAA, miRPathDB Reactome mature

microRNAs (18):
- hsa-miR-34b-5p
- hsa-miR-145-5p
- hsa-miR-29a-3p
- hsa-miR-34a-5p
- hsa-miR-193b-3p
- hsa-miR-6790-3p
- hsa-miR-506-3p
- hsa-miR-124-3p
- hsa-miR-1-5p
- hsa-miR-195-5p
- hsa-miR-216b-5p
- hsa-miR-34c-5p
- hsa-miR-34b-3p
- hsa-miR-615-3p
- hsa-miR-15b-5p
- hsa-miR-497-5p
- hsa-miR-449a
- hsa-miR-5197-5p

microRNA set: Evasion of Oncogene Induced Senescence Due to Defective p16INK4A binding to CDK4 and CDK6
